Set: Hepatitis C virus (isolate 6a33) putative NS5A protein
Species: Homo sapiens
Database: Enrichr library Virus-Host PPI P-HIPSTer 2020
Set type: human proteins that interact, or are predicted to interact, with a virus or viral protein
Resource: http://phipster.org/

Genes (24):
- AJUBA (ajuba LIM protein)
- ATM (ATM serine/threonine kinase)
- B2M (beta-2-microglobulin)
- BAG3 (BAG cochaperone 3)
- CDK2 (cyclin dependent kinase 2)
- CLTC (clathrin heavy chain)
- CSNK2A1 (casein kinase 2 alpha 1)
- CTNNB1 (catenin beta 1)
- FN1 (fibronectin 1)
- GRB2 (growth factor receptor bound protein 2)
- HSP90AA1 (heat shock protein 90 alpha family class A member 1)
- ITGA4 (integrin subunit alpha 4)
- PHKG2 (phosphorylase kinase catalytic subunit gamma 2)
- PXN (paxillin)
- SFN (stratifin)
- SRC (SRC proto-oncogene, non-receptor tyrosine kinase)
- STAT1 (signal transducer and activator of transcription 1)
- STAT3 (signal transducer and activator of transcription 3)
- YWHAB (tyrosine 3-monooxygenase/tryptophan 5-monooxygenase activation protein beta)
- YWHAE (tyrosine 3-monooxygenase/tryptophan 5-monooxygenase activation protein epsilon)
- YWHAG (tyrosine 3-monooxygenase/tryptophan 5-monooxygenase activation protein gamma)
- YWHAH (tyrosine 3-monooxygenase/tryptophan 5-monooxygenase activation protein eta)
- YWHAQ (tyrosine 3-monooxygenase/tryptophan 5-monooxygenase activation protein theta)
- YWHAZ (tyrosine 3-monooxygenase/tryptophan 5-monooxygenase activation protein zeta)
